Organism: Drosophila melanogaster
Source: FlyBase phenotype annotations (phenotypic class, or the anatomical structure affected)

Genes whose perturbation gives this phenotype (15):
- Abi (Abelson interacting protein): Abi<Δ20> (oogenesis, somatic clone) PMID:26903538
- Actn (alpha actinin): Actn<RpS27A.PD> PMID:17008069
- Atg9 (Autophagy-related 9): Atg9<B5> (female) PMID:31740789
- Blimp-1 (Blimp-1): Blimp-1<KG09531> (embryonic stage 17) PMID:26836303
- bmm (brummer): bmm<1> (oogenesis, oogenesis) PMID:37306387
- Btk (Bruton tyrosine kinase): Btk<k05610> (embryonic stage 17) PMID:26836303
- ctp (cut up): ctp<DIIA82> PMID:15829565; ctp<ins1> PMID:15829565
- DAAM (Dishevelled Associated Activator of Morphogenesis): DAAM<Ex68> (embryonic stage 17) PMID:26836303
- ed (echinoid): ed<lF20> (ectopic, somatic clone) PMID:16854971; ed<F72> (ectopic, somatic clone) PMID:16854971
- jv (javelin): jv<1> PMID:21930794
- kkv (krotzkopf verkehrt): kkv<1> (embryonic stage 17) PMID:26836303
- kug (kugelei): kug<103C> (oogenesis, oogenesis) PMID:26903538
- Pxt (Peroxinectin-like): Pxt<unspecified> (oogenesis, oogenesis) PMID:37306387; Pxt<f01000> (oogenesis, oogenesis) PMID:25808493
- Rcd4 (Reduction in Cnn dots 4): Rcd4<1> PMID:32543652; Rcd4<2> PMID:32543652
- Taldo (Transaldolase): tal<pri-3> (embryonic stage 17) PMID:26836303

Phenotype: actin filament bundle
